Relations of Homo sapiens MOV10L1 in curated interaction databases, through Pathway Commons

MOV10L1 interacts with AASDHPPT (BioGRID) [PMID 26344197]; AGR2 (BioGRID) [PMID 30575818]; AGXT2 (BioGRID) [PMID 33961781].